GO term: regulation of RNA splicing
Species: Xenopus laevis
Database: Gene Ontology annotations
Description: Any process that modulates the frequency, rate or extent of RNA splicing, the process of removing sections of the primary RNA transcript to remove sequences not present in the mature form of the RNA and joining the remaining sections to form the mature form of the RNA.
Identifier: GO:0043484
Parent terms: is a regulation of gene expression; is a regulation of primary metabolic process
Regulates: regulates RNA splicing
Child terms with annotated genes: negative regulation of RNA splicing (3); positive regulation of RNA splicing (9); regulation of mRNA splicing, via spliceosome (30)
Aspect: biological process
Evidence codes: IEA electronic annotation; ISS sequence or structural similarity

Genes annotated directly (7):
- esrp1.L (epithelial splicing regulatory protein 1 L homeolog): acts upstream of or within, ISS; IEA
- ildr1.L (immunoglobulin-like domain containing receptor 1 L homeolog): acts upstream of or within, ISS
- rbfox2.L (RNA binding fox-1 homolog 2 L homeolog): acts upstream of or within, IEA
- rbfox2.S (RNA binding fox-1 homolog 2 S homeolog): acts upstream of or within, IEA
- rbfox3.S (RNA binding fox-1 homolog 3 S homeolog): acts upstream of or within, IEA
- snrnp70.L (small nuclear ribonucleoprotein, U1 70kDa subunit L homeolog): acts upstream of or within, ISS
- znf326.S (zinc finger protein 326 S homeolog): acts upstream of or within, ISS

Further genes annotated to more specific terms (33):
- arglu1.S (arginine and glutamate rich 1 S homeolog)
- celf3.L (CUGBP, Elav-like family member 3 L homeolog)
- celf3.S (CUGBP, Elav-like family member 3 S homeolog)
- ern1.L (endoplasmic reticulum to nucleus signaling 1 L homeolog)
- ern1.S (endoplasmic reticulum to nucleus signaling 1 S homeolog)
- ern2.L (endoplasmic reticulum to nucleus signaling 2 L homeolog)
- ern2.S (endoplasmic reticulum to nucleus signaling 2 S homeolog)
- fmr1.L (fragile X messenger ribonucleoprotein 1 L homeolog)
- fmr1.S (fragile X messenger ribonucleoprotein 1 S homeolog)
- jmjd6.L (jumonji domain containing 6 L homeolog)
- jmjd6.S (jumonji domain containing 6 S homeolog)
- mettl16.L (methyltransferase 16, RNA N6-adenosine L homeolog)
- nsrp1.L (nuclear speckle splicing regulatory protein 1 L homeolog)
- pik3r1.S (phosphoinositide-3-kinase regulatory subunit 1 S homeolog)
- rbm15.L (RNA binding motif protein 15 L homeolog)
- rbm15.S (RNA binding motif protein 15 S homeolog)
- rbm22.S (RNA binding motif protein 22 S homeolog)
- rbm24.L (RNA binding motif protein 24 L homeolog)
- rbm24.S (RNA binding motif protein 24 S homeolog)
- rbm5.L (RNA binding motif protein 5 L homeolog)
- rbm5.S (RNA binding motif protein 5 S homeolog)
- rbm8a.L (RNA binding motif protein 8A L homeolog)
- rbm8a.S (RNA binding motif protein 8A S homeolog)
- rbmx.S (RNA binding motif protein X-linked S homeolog)
- rbpms2.S (RNA binding protein with multiple splicing 2 S homeolog)
- rest.L (RE1 silencing transcription factor L homeolog)
- rest.S (RE1 silencing transcription factor S homeolog)
- smu1.S (SMU1, DNA replication regulator and spliceosomal factor S homeolog)
- srsf10.L (serine/arginine-rich splicing factor 10 L homeolog)
- srsf10.S (serine/arginine-rich splicing factor 10 S homeolog)
- tia1.L (TIA1 cytotoxic granule-associated RNA binding protein L homeolog)
- wtap.L (WT1 associated protein L homeolog)
- wtap.S (WT1 associated protein S homeolog)
